Organism: Homo sapiens
Source: Harmonizome
Sets of proteins targeted by drugs by data aggregation

## H-151
Genes: STING1

## ERK INHIBITOR III
Genes: MAPK1

## METHYL-PIPERIDINO-PYRAZOLE
Genes: ESR1

## BOP
Genes: ITGA9

## 5-FLUOROURACIL/SALICYLIC ACID TOPICAL SOLUTION
Genes: TYMS

## IBUPROFEN LYSINE
Genes: PTGS1, PTGS2

## SELADELPAR LYSINE
Genes: PPARD

## CURCUMIN/DOXORUBICIN-ENCAPSULATING NANOPARTICLE IMX-110
Genes: STAT3

## KX2-361
Genes: SRC

## FLUOROQUINOLONE ANTIBIOTIC
Genes: TOP2A

## TIPIRACIL HYDROCHLORIDE
Genes: TYMP, SLC29A1

## [125I]TYR45-KISSPEPTIN-15
Genes: KISS1R

## OREXIN-B
Genes: HCRTR1, HCRTR2

## MS023
Genes: PRMT8, PRMT3, PRMT6, PRMT1, CARM1

## COMPOUND 12 [PMID: 12014956]
Genes: GGPS1

## 4-AMINO-[1,2]NAPHTHOQUINONE
Genes: NSD2, USP1, VDR

## TL12-186
Genes: CRBN

## A-794282
Genes: GRM1

## MRS2768
Genes: P2RY2

## COMPOUND 1L [PMID: 16644217]
Genes: SLC27A4

## 5-HEAT
Genes: MTNR1A, MTNR1B

## GLUCAGON-LIKE PEPTIDE 2
Genes: GLP2R

## AUTOLOGOUS ANTI-BCMA-CAR-EXPRESSING CD4+/CD8+ T-LYMPHOCYTES FCARH143
Genes: TNFRSF17

## S-26D [PMID: 37883692]
Genes: CMKLR1

## [SER8]GNRH
Genes: GNRHR

## (R)-MELPHALAN
Genes: HIF1A, CYP3A4

## [125I]RELAXIN (HUMAN)
Genes: RXFP1

## KDM5 INHIBITOR N71
Genes: KDM5A, KDM5B, KDM6A, KDM4A

## ONO-AE-248
Genes: PTGER3

## COMPOUND 2E [PMID: 19013076]
Genes: DDAH1


Collection: DGIdb Drug Targets 2026
